Relations of Homo sapiens TMEM200A in curated interaction databases, through Pathway Commons

TMEM200A interacts with ACVR1B (BioGRID) [PMID 33961781]; AGR2 (BioGRID) [PMID 30575818]; ARRDC3 (BioGRID) [PMID 29416926]; AXL (BioGRID) [PMID 33961781]; BCL2L10 (IntAct/BioGRID) [PMID 32296183]; BMPR1A (BioGRID) [PMID 33961781]; BSND (BioGRID) [PMID 33961781]; CAMK2G (BioGRID) [PMID 33961781]; CD81 (IntAct) [PMID 32900848]; DDR1 (BioGRID) [PMID 33961781]; EMD (IntAct/BioGRID) [PMID 32296183]; ERBB2 (BioGRID) [PMID 33961781]; FHOD1 (IntAct/BioGRID) [PMID 28514442, 33961781]; GOSR1 (IntAct/BioGRID) [PMID 28514442, 33961781]; IFNGR1 (BioGRID) [PMID 33961781]; INSRR (BioGRID) [PMID 33961781]; KCNE3 (BioGRID) [PMID 33961781]; KLHDC8A (BioGRID) [PMID 33961781]; MYADM (IntAct/BioGRID) [PMID 28514442, 33961781]; NR3C1 (BioGRID) [PMID 31182584]; OSMR (BioGRID) [PMID 33961781]; PCDHGA6 (BioGRID) [PMID 33961781]; PIGH (BioGRID) [PMID 33961781]; PLEKHH3 (BioGRID) [PMID 33961781]; PPP3CA (IntAct/BioGRID) [PMID 28514442, 33961781].
TMEM200A interacts with PPP3CB (IntAct/BioGRID) [PMID 28514442, 33961781]; PPP3CC (IntAct/BioGRID) [PMID 28514442, 33961781]; PPP3R1 (IntAct/BioGRID) [PMID 28514442, 33961781]; PPP3R2 (BioGRID) [PMID 33961781]; RHBDF2 (BioGRID) [PMID 33961781]; SLC31A1 (BioGRID) [PMID 33961781]; STX10 (IntAct/BioGRID) [PMID 28514442, 33961781]; STX6 (IntAct/BioGRID) [PMID 28514442, 33961781]; STX7 (IntAct/BioGRID) [PMID 28514442, 33961781]; TGFBR2 (BioGRID) [PMID 33961781]; TMEM268 (BioGRID) [PMID 33961781]; TMEM9B (BioGRID) [PMID 33961781]; UNC119 (IntAct/BioGRID) [PMID 32296183].